Organism: Homo sapiens
Source: DisGeNET, all sources
Class: Disease or Syndrome

Score below 0.1, mostly text-mined (16):
- ACHE (acetylcholinesterase (Yt blood group))
- ADORA2A (adenosine A2a receptor)
- ADRA1D (adrenoceptor alpha 1D)
- ADRA1A (adrenoceptor alpha 1A)
- AGTR1 (angiotensin II receptor type 1)
- AVP (arginine vasopressin)
- ACE (angiotensin I converting enzyme)
- GNAS (GNAS complex locus)
- KCNJ3 (potassium inwardly rectifying channel subfamily J member 3)
- KCNJ5 (potassium inwardly rectifying channel subfamily J member 5)
- NPY (neuropeptide Y)
- REN (renin)
- RGS2 (regulator of G protein signaling 2)
- RPS6KA3 (ribosomal protein S6 kinase A3)
- SCN5A (sodium voltage-gated channel alpha subunit 5)
- CRLS1 (cardiolipin synthase 1)

Disease: Vasovagal syncope
UMLS: C0042420
